Kinase: PRKD2 (protein kinase D2)
Species: Homo sapiens
Database: PTMsigDB
Category: kinase substrate sites from in vitro kinase-to-phosphosite screens

Substrates and sites (48):
- UBE4B (ubiquitination factor E4B): S76
- PRKRA (protein activator of interferon induced protein kinase EIF2AK2): S18
- AMPD2 (adenosine monophosphate deaminase 2): S87
- SSB (small RNA binding exonuclease protection factor La): S94
- ANKS1A (ankyrin repeat and sterile alpha motif domain containing 1A): S663
- DOCK7 (dedicator of cytokinesis 7): S1392
- APC (APC regulator of Wnt signaling pathway): S2028
- RPS2 (ribosomal protein S2): T285
- SERBP1 (SERPINE1 mRNA binding protein 1): S243
- CD2BP2 (CD2 cytoplasmic tail binding protein 2): S194
- NUDC (nuclear distribution C, dynein complex regulator): T145
- SUPT16H (SPT16 homolog, facilitates chromatin remodeling subunit): S650
- NHERF1 (NHERF family PDZ scaffold protein 1): S290
- TRAFD1 (TRAF-type zinc finger domain containing 1): S470
- PTK2 (protein tyrosine kinase 2): S677
- ZC3HC1 (zinc finger C3HC-type containing 1): T352
- TOP2B (DNA topoisomerase II beta): S1522
- CAMSAP2 (calmodulin regulated spectrin associated protein family member 2): S437
- ACLY (ATP citrate lyase): S478
- RDX (radixin): S533
- RPS28 (ribosomal protein S28): S23
- PLIN3 (perilipin 3): S136
- KSR1 (kinase suppressor of ras 1): S269
- BORCS7 (BLOC-1 related complex subunit 7): S45
- RACK1 (receptor for activated C kinase 1): S114
- CCDC6 (coiled-coil domain containing 6): S323
- MAGED2 (MAGE family member D2): S246
- PLCL2 (phospholipase C like 2): T458
- RPL13 (ribosomal protein L13): S97
- LRRC47 (leucine rich repeat containing 47): T371
- ALDOA (aldolase, fructose-bisphosphate A): T49
- RIF1 (replication timing regulatory factor 1): S1688
- NCOA7 (nuclear receptor coactivator 7): S326
- PLEKHA5 (pleckstrin homology domain containing A5): S302
- UCHL3 (ubiquitin C-terminal hydrolase L3): S128
- PPP2R5A (protein phosphatase 2 regulatory subunit B'alpha): S472
- DUS3L (dihydrouridine synthase 3 like): T240
- DENND4C (DENN domain containing 4C): S1278
- KIF5B (kinesin family member 5B): S950
- SYNRG (synergin gamma): S591
- RANBP3 (RAN binding protein 3): T295
- ILF3 (interleukin enhancer binding factor 3): S190
- PRKD2 (protein kinase D2): S374; S375; S189; S876; S214; S197; S198; S203; S206; S710; S353; S355; T199; T714
- ABCC1 (ATP binding cassette subfamily C member 1 (ABCC1 blood group)): S800
- FGD1 (FYVE, RhoGEF and PH domain containing 1): S116
- HDAC7 (histone deacetylase 7): S542
- PRRC2B (proline rich coiled-coil 2B): S1136
- UBE2O (ubiquitin conjugating enzyme E2 O): S399
